# PMC9307778-41467 2022 31919 MOESM8 ESM.xlsx-CRISPRI SCREEN FDR0 1 SE Down-Unnamed 3

Organism: Homo sapiens
Source: Enrichr library Rummagene signatures
Set type: gene sets mined from supplementary tables of open-access papers
Resource: https://rummagene.com/

Labelled down (53):
H1-3, IFNL3, IL1RN, CFB, TRIM29, RASGEF1B, ALMS1, FBXO32, KCNK1, PAQR8, DENND1B, MTHFD2L, LTB, TMEM42, SAA1, AGO4, MTHFS, PPP2R1B, LEMD1, SAA2, CCDC142, FOS, FBXO30, CEP135, CCL20,
ZXDC, FERMT1, IFNL1, ARHGAP26, PPP1R3B, PARM1, GALNT17, IQANK1, ATAD3B, FAM13B, ATAD3C, ADAMTS8, ATAD3A, ANK2, CCDC77, NOTCH3, HUNK, FHOD1, IDO1, IFNL2, ZSWIM1, ACBD5, LDB1, MTERF1, FN1,
TMEM160, TEFM, GDA

Study: PMC9307778
